FOS (Fos proto-oncogene, AP-1 transcription factor subunit)
Homo sapiens, LncTarD

Positively regulated targets (1):
- circPVT1: Non-small cell lung cancer, transcriptional regulation, cell proliferation(+);cell invasion(+);E2F2 signaling pathway(+); PMID 30537738
